Organism: Homo sapiens
Source: DGIdb

Targets (6):
- ALOX15 (arachidonate 15-lipoxygenase): DTC
- HSD17B10 (hydroxysteroid 17-beta dehydrogenase 10): DTC
- CYP1A2 (cytochrome P450 family 1 subfamily A member 2): DTC
- CYP2C9 (cytochrome P450 family 2 subfamily C member 9): DTC
- ALOX15B (arachidonate 15-lipoxygenase type B): DTC
- CYP2C19 (cytochrome P450 family 2 subfamily C member 19): DTC

Compound: NSC-172033
